Organism: Mus musculus
Source: miEAA, miRTarBase mature

microRNAs (10):
- mmu-miR-3085-3p
- mmu-miR-3470b
- mmu-miR-3087-3p
- mmu-miR-3110-5p
- mmu-miR-5125
- mmu-miR-1981-5p
- mmu-miR-1971
- mmu-miR-290a-5p
- mmu-miR-292a-5p
- mmu-miR-3064-5p

microRNA set: Tcea1
